Set: PMC8522100-12967 2021 3108 MOESM1 ESM.docx-0-AKT1 AKT1
Species: Homo sapiens
Database: Enrichr library Rummagene kinases
Study: PMC8522100
Set type: gene sets mined from supplementary tables of open-access papers
Resource: https://rummagene.com/

Genes (28):
- BAP1 (BRCA1 associated deubiquitinase 1)
- EPHB6 (EPH receptor B6)
- MDM4 (MDM4 regulator of p53)
- PCK1 (phosphoenolpyruvate carboxykinase 1)
- RBM10 (RNA binding motif protein 10)
- CCNE1 (cyclin E1)
- NOTCH4 (notch receptor 4)
- ASXL1 (ASXL transcriptional regulator 1)
- MPL (MPL proto-oncogene, thrombopoietin receptor)
- EGFR (epidermal growth factor receptor)
- CDKN2A (cyclin dependent kinase inhibitor 2A)
- IRS2 (insulin receptor substrate 2)
- TNFAIP3 (TNF alpha induced protein 3)
- XPO1 (exportin 1)
- KRAS (KRas proto-oncogene, GTPase)
- SMAD2 (SMAD family member 2)
- RUNX1 (RUNX family transcription factor 1)
- CTCF (CCCTC-binding factor)
- PIK3R2 (phosphoinositide-3-kinase regulatory subunit 2)
- FAT1 (FAT atypical cadherin 1)
- MYCN (MYCN proto-oncogene, bHLH transcription factor)
- HRAS (HRas proto-oncogene, GTPase)
- FLCN (folliculin)
- BRD4 (bromodomain containing 4)
- GATA3 (GATA binding protein 3)
- EXT2 (exostosin glycosyltransferase 2)
- STAT3 (signal transducer and activator of transcription 3)
- PTEN (phosphatase and tensin homolog)
